# SCID - Severe combined immunodeficiency_Lung Tissue_GSE3414

Organism: Homo sapiens
Source: Harmonizome dataset GEO Signatures of Differentially Expressed Genes for Diseases
Set type: disease perturbation
Association: gene-disease associations by differential expression of gene following disease perturbation
Measurement: gene expression by microarray

Increased expression (300):
FYCO1, EHD2, B3GNT1, ELOVL5, GPRASP1, TJP1, SKA2, SUMO1, SLIT2, FOXK2, MRRF, IL1A, HDAC3, GFPT2, GLRX5, SMAD1, MCM7, ANKRD46, TPPP, CD38, PROS1, MACO1, STARD5, MGAT2, APTX,
VPS37A, CDYL2, USP46, ZNF878, IREB2, BORCS5, MANSC1, SOD2, SELENOK, FCGR2B, DPY19L4, ZNF526, TMEM231, COLEC12, PKNOX2, PTPN3, USP45, CRIPTO, MAL, ING3, CCN5, MOSPD2, HDAC1, TLR6, PLCE1,
FBXL20, TCF7L2, DNPEP, CACNA1C, CCN2, PKD1, TSPAN2, TEK, NRDC, ZNF354A, FZD6, CAMSAP2, COG6, VIM, FRMD4B, NAPA, DCTN3, PRKD1, BTBD3, LZTFL1, LOC646862, PEF1, HINT3, PRPF4, ARRDC3,
COL4A5, SH3TC2, KCNH7, HSD11B1, THBD, THAP12, ATP2C2, DDX1, GTF2IRD1, MARCHF8, NR2F6, SVIL, RPAIN, APLN, PGGT1B, AP3B1, CEBPG, LTBP2, FNTA, ZNF446, RAB19, GLG1, SCARB2, PTPRM, AGFG1,
MMGT1, PIK3CA, XBP1, SERPINH1, IRF2BP2, TSLP, PICALM, TOMM40L, GRIN2D, WFDC1, ADGRL4, GNA14, ITIH4, ESF1, TSHZ1, GNB4, ATP8B1, BTBD1, ISM1, POSTN, SLCO5A1, PDCL, FIG4, POFUT4, IDE,
TSPAN4, MFAP1, TCF4, SLC10A6, VAMP4, CTIF, FAM171A1, PFDN5, FADS1, MXRA8, NR2F1, HIGD1B, TEX15, ZNF519, RBP7, UBE2Q1, MCM4, FKBP7, FAM110C, PPP1R35, TCF19, ADAMTS8, GOLGA5, RAPGEF2, ARMCX2,
CPSF7, TXN, MFSD6L, USP54, GSTA3, TRIM27, PKD2, USF2, LONRF1, QPCTL, GLUL, ATRN, BRDT, GBE1, NAA20, TFPI, KLHL18, UBIAD1, PFDN1, DPP4, MTMR6, COL6A3, TSPAN3, SLC35B4, CLIC4,
UBE2E1, UTP11, SF3B4, KCTD21, BFAR, SEC11A, ECHDC1, FKBP9, AP1AR, ZFP37, ASAH1, EML6, FAM151B, DCBLD1, DCAF17, ASPHD2, TPRN, ALDH1A1, MRPL13, POGLUT2, YWHAH, TMEM270, BAD, C2CD4B, ATP6V1D,
IL6ST, COPS4, ARHGAP20, PITRM1, TTC23, ELAVL1, GNAI3, NUFIP2, ZNF426, AGPAT4, PLSCR4, PTP4A1, PHLDB2, SELENOP, SPAG9, XPNPEP1, ADH1C, MPEG1, CTDSPL2, NSMCE2, PAQR4, ARFRP1, NDFIP1, COL14A1, KBTBD3,
PCYOX1, SET, NUBP2, TRIL, RPUSD1, PSPH, NTRK2, HAGH, TRPC3, BICC1, MGP, EI24, FYTTD1, SMARCA2, ARFGEF3, CADPS2, CA8, GASK1B, P2RY14, MBNL2, EIF2B3, TBC1D9B, SAT1, CRNKL1, HOXA5,
ELF3, PKP4, STEAP2, SYAP1, SLC5A1, TMOD1, EFR3A, TSPAN8, SNX18, PIGX, ATG5, DRAM2, FUCA2, SLC6A8, ALOX5, PDCL3, STX7, CNKSR3, DOHH, ITM2C, ARL6IP1, ECM2, EPHX1, BCL2L2, AAK1,
GSR, AKAP5, ITPA, RNF214, RAB22A, CRYBG2, GDAP1L1, WDR26, TBCA, PLPP3, SLC12A4, UTP23, GAB2, FGFRL1, CD34, PLEKHF1, DNAJB6, TMEM45A, CADM1, ITM2A, CPT1A, ATP1A2, ABHD14A, PALMD, NRXN1

Decreased expression (300):
PDGFRB, IRAK2, SMURF1, AKAP8, MACIR, SLC39A8, BLNK, RPL4, LRTM1, PTPRF, STX16, RPIA, G3BP1, SENP2, BRK1, KATNA1, USP7, IDI1, SIRT7, GTF3C2, GPS2, PHYH, SLC2A1, LIMD1, KCTD9,
RNF8, EPHA7, ITPRIP, APPL2, SLC39A4, PPP1R2, GPR18, UBXN1, ZFX, CPM, SH3BP1, IMMT, C16orf54, DPEP1, LAX1, VGLL3, CARD11, POLDIP2, DGKG, JARID2, NCOA2, MYO18A, CCM2, MMP14, GRAP2,
SLC1A4, BEX4, HSPD1, CYTIP, MAP2K1, PCGF6, VWA8, KDR, DOCK2, NAA80, POLR3E, PHGDH, ZNHIT6, NXF1, TRIM26, CLN5, ZNF18, NCEH1, TMEM183A, DDX46, VMA22, SERTAD2, SERPINB1, LSM4, GPI,
STARD10, CHST1, PKIG, CACNA1D, BAIAP2L1, SRSF4, WDR4, STX2, UNKL, FAABTP, DONSON, LAMTOR1, TRRAP, PXK, SH3GLB2, CYB5R1, HABP4, KLHL17, PANK4, FNBP1, MED12, THOC6, HSDL1, SFI1, GLO1,
HACD3, IPO4, BNIP3L, EDNRA, CTHRC1, HS2ST1, CCDC28B, CMAS, ADGRE5, NR1D1, LBR, PGD, TMEM161B, NECAP2, HOPX, TSEN54, CD79B, ADPRS, EPS8L2, CHST12, COX5A, SF3B1, CD19, TP53BP2, RARS2,
TMBIM4, ATP6V1A, ISCA2, PKIA, N4BP2L1, AMPH, UBE2D2, ABCC3, ALKBH4, ERG28, SLC19A3, CENPV, MTRES1, NAT9, EDC4, CETN2, NEK6, UBA2, TNFRSF13B, EHD1, MED14, TNFRSF13C, BCL2, FARSB, MRPS21,
HOXB5, POLB, PAFAH1B2, FAAH, NADK, TRUB2, NIPSNAP1, SLC30A2, SDHC, FAM8A1, SBK1, FGFBP1, DGKA, NAP1L1, C11orf58, WDR35, SLC39A11, BANK1, AARS1, SLC25A26, KCNN3, VPS29, MRPS23, KLC2, LRRN4,
ELOF1, EXOSC8, SLC16A7, USP19, HYCC1, ACOT7, ARHGEF18, CD8B, GARS1, FOXA1, METTL2A, FUNDC1, SREBF1, KDM1A, PRRC2B, NUDT22, ZDHHC3, PDCD4, AVPI1, COX6B1, CNOT8, DPY19L3, SNAI2, RNASE4, RHBDD1,
RCOR2, BDH2, SH2B3, CA4, PDCD11, FXYD1, LMBR1L, ARMC3, ENDOU, PRKG2, PLXNA1, IL17A, CCNL1, DNTTIP2, GPM6A, EMP3, SEC24B, GSTM5, S1PR4, ID2, DBNL, ACADVL, PRMT2, ZNF821, LDLRAP1,
IRAK1, GYG1, IL36G, SLC71A2, LDHB, ASB8, PTPRB, PMP22, TCP1, CBR1, CNP, RPS19, MAP4K2, DUSP11, PBX3, COL13A1, ZBTB24, YTHDF2, EIF4G1, MEST, TBC1D10C, AIFM1, RASSF7, ITGA10, MYO5C,
SMAP2, ACAP1, BCL11A, PRKAA1, REEP5, JAK1, CREG1, DIRAS1, MS4A1, SDC1, SLC30A6, PHF5A, MAN1A1, ABCA3, SGPP2, LIMK2, CARHSP1, SPSB3, S1PR3, URB2, PARK7, PHF21A, CABLES2, BCKDHB, CD81,
GRK6, PIN1, KAT5, MIEN1, MRPS16, IZUMO4, ITGB5, XTBD1, ARHGEF1, NAA25, CTSE, SEMA4F, SEPHS2, EMB, ACER2, SFSWAP, C11orf52, WNT11, TMEM42, PRNP, MRPS2, SHB, SHKBP1, ALDH4A1, CD27

Study: GSE3414
Link: http://www.ncbi.nlm.nih.gov/geo/query/acc.cgi?acc=GSE3414
